# synaptonemal complex assembly (GO:0007130)

Organism: Caenorhabditis elegans
Source: WormEnrichr library GO Biological Process AutoRIF Predicted zscore
Set type: genes predicted for the term from their co-expression with genes already linked to it

Genes (200):
air-1, alg-5, ani-2, ari-1.4, asfl-1, asps-1, atx-3, B0001.2, B0261.7, bath-15, bath-2, bath-30, C06A5.8, C08F8.3, C13G5.2, C16C8.12, C16C8.16, C17G10.1, C27D9.1, C28A5.1, C30G12.6, C50B6.3, C50E3.5, C55B7.11, cas-2,
cdc-25.1, cec-10, cep-1, cey-3, chl-1, cpb-3, cyb-2.1, cyb-2.2, D1044.6, daf-18, deps-1, dgtr-1, dna-2, dsb-2, duo-1, duo-3, dvc-1, egc-2, egg-3, eri-1, exo-1, exo-3, F07H5.10, F26A1.1, F26G1.1,
F30F8.1, F35G12.5, F41G3.6, F46B6.5, F52B5.2, F52C6.2, F52C6.3, F55A11.4, F56C9.6, F59A3.12, fbxa-206, fem-3, fsn-1, gei-14, gla-3, gld-3, gldi-5, glh-3, glp-1, gras-1, H04D03.2, H31G24.3, har-2, herd-1, heri-1,
him-3, hop-1, hpo-40, hpr-17, hrpk-2, htp-3, ima-1, ima-2, immt-2, inx-14, inx-22, K07A1.17, K09E3.7, K11H3.4, K12D12.5, klc-1, klp-19, let-99, lotr-1, M01F1.8, mbtr-1, meg-4, memi-1, memi-2, mex-5,
mex-6, mina-1, mip-1, mip-2, mre-11, msh-2, msh-6, mut-7, nefr-1, nemp-1, nfx-1, nish-1, nos-1, nse-1, nse-4, ntl-2.2, oma-2, oops-1, orc-1, orc-4, pgap-1, pgl-2, pid-5, plk-1, pold-1,
prom-1, puf-5, puf-6, puf-8, R02F2.4, R06C7.2, R07B7.2, R119.1, rad-51, rad-54.L, rcor-1, rga-3, rmh-1, rnp-8, rpap-2, rpn-5, rpt-1, rtel-1, scc-1, set-24, skr-17, slfl-3, smc-5, smc-6, snpc-1.2,
snpc-4, spn-4, such-1, sun-1, swah-1, syp-4, syp-5, T07C4.3, T12C9.7, T13F2.6, T22D1.5, T24D1.2, T26A5.2, tbc-2, tbp-1, tcab-1, tdpt-1, trcs-1, ufd-3, ulp-5, usip-1, W02D9.4, W03C9.2, W05F2.6, W06B4.1,
wago-1, wdr-4, wdr-5.3, wee-1.3, xnd-1, xpf-1, Y110A7A.15, Y14H12B.2, Y18D10A.11, Y24F12A.1, Y43E12A.3, Y52E8A.2, Y54G2A.12, Y57A10A.5, ythc-2, zhp-4, zif-1, zim-3, zipt-7.1, ZK616.5, ZK973.1, ztf-1, ztf-8, zwl-1, zyg-11
